Disease: contractures, pterygia, and variable skeletal fusions syndrome 1B
Species: Homo sapiens
Database: GenCC gene-disease validity submissions
Identifier: MONDO:0020746

Genes (1):
- MYH3 (myosin heavy chain 3): moderate (autosomal recessive, Ambry Genetics); strong (autosomal recessive, Labcorp Genetics (formerly Invitae)) PMID:29805041 PMID:30008475; strong (autosomal recessive, G2P) PMID:29805041
